GO term: cytoplasmic vesicle
Species: Gallus gallus
Database: Gene Ontology annotations
Description: A vesicle found in the cytoplasm of a cell.
Identifier: GO:0031410
Parent terms: is a intracellular vesicle; part of cytoplasm
Child terms with annotated genes: GARP complex (3); endosome (661); Golgi-associated vesicle (58); transport vesicle (232); coated vesicle (163); endocytic vesicle (122); cytoplasmic vesicle membrane (616); chitosome (17); pigment granule (51); cytoplasmic vesicle lumen (12); sperm cytoplasmic droplet (3); mitochondrion-derived vesicle (3); secretory vesicle (287); endosomal intralumenal vesicle (5)
Aspect: cellular component
Further genes annotated only to more specific terms: 1042
Evidence codes: IBA biological aspect of ancestor; IDA direct assay; IEA electronic annotation; ISS sequence or structural similarity

Genes annotated directly (7):
- HAS3 (hyaluronan synthase 3): located in, ISS; IEA
- SLC30A7 (solute carrier family 30 member 7): is active in, IBA | located in, ISS; IEA
- SIGMAR1 (sigma non-opioid intracellular receptor 1): located in, ISS; IEA
- ZFYVE9 (zinc finger FYVE-type containing 9): located in, IDA (part of lens epithelial cell; part of lens fiber cell) PMID:17592637
- SMAD7 (SMAD family member 7): located in, IDA (part of lens epithelial cell; part of lens fiber cell) PMID:17592637
- SLC7A2 (solute carrier family 7 member 2): located in, IDA PMID:20399881
- HAS2 (hyaluronan synthase 2): part of, IEA

Genes annotated directly: located in, IEA (155):
ADAMTS1, ARRDC1, OPRL1, ADGRF5, ARCN1, SYTL2L, TEPSIN, SH3TC2, ACSBG1, ABCG4, ATM, PI4K2A, AP2B1, DVL1, KIF21B, FGFR2, PLA2G4A, MARCHF2, TBC1D23, RAB5A, LAPTM5, SGSM2, LOC423110, SGK3, STX12,
APP, GRM4, CCDC88A, MAN1A1, ERBB2, IFT20, MAPK8IP3, APOA1, TMEM163, ATP7A, SLC30A9, PDGFRB, COPE, SLC30A8, CTSZ, A0A8V0Z562, AQP2, STAM2, MAN1B1, VPS45, ABCA4, IST1, RABEP1, CADPS2, PSMC5,
VPS11, MIB1, SLC17A5, LNPEP, STAM, PDCD6, RAB44, ANKRD9, ADD2, ENPEP, LGALS8, SLC11A2, PLEKHF2, TBC1D2B, RAB11B, OPTN, DLL1, VIPAS39, RIN3, BICD1, CORO7, HYAL3, RAB5B, GRP, SLC9A6,
MPEG1, EEA1, ANXA13, SYTL2, SEC31A, A0A8V0YTP2, SORT1, VAMP7, CST7, AP1B1, BECN1, SPAST, FNDC3A, LRRK2, BACE1, PSEN1, RAB17, MYOC, RAB11FIP4, SERHL, NOTCH1, APPL2, RAB5C, RP2, GIPC1,
C17orf75, PIGT, RFFL, CXCR4, WDR11, PTPN23, RAB11AL, GCH1, SGSM1, USP14, PRSS12, RAB23, TBC1D14, TH, DMTN, ANXA1, SNX17, KDR, TFRC, HPS1, RAB11A, LRP6, SLA2, TM2D3, GPNMB,
PGAP3, LOC107051449, MARVELD3, TBC1D2, SERPINI1, HCRT, A0A8V0ZI40, ITCH, MPDZ, FLRT1, ECPAS, GAD2, ATP2C2, TRAF7, CHMP3, HTR2A, DPP7, CD93, WLS, C5AR1, JMY, FGFR1, KCNQ1, TGFA, CLVS2,
SPG11, A0A8V0YI43, ARRDC2, KCNK7, TBC1D7

Genes annotated directly: is active in, IBA (22):
ALS2L, CD164, CD164L2, DENND3, DENND4A, DENND4C, DYSF, HAP1, HYAL6, KIF1B, LOC107056274, PLD1, RAC2, RHOBTB1, RHOG2, RNF157, RUSC1, SLC30A5, STXBP4, TMEM123, TRAK1, TRAK2

Genes annotated directly: located in, IEA; ISS (4):
AXIN1, MYO1C, ANP32E, MYO6

Genes annotated directly: is active in, IBA | located in, IEA (23):
- AGFG1 (ArfGAP with FG repeats 1)
- AMOT (angiomotin)
- AMOTL1 (angiomotin like 1)
- AMOTL2 (angiomotin like 2)
- CAV1 (caveolin 1)
- CAV2 (caveolin 2)
- FAM91A1 (family with sequence similarity 91 member A1)
- FNBP1L (formin binding protein 1 like)
- HPS4 (HPS4, biogenesis of lysosomal organelles complex 3 subunit 2)
- HTT (huntingtin)
- HYAL1 (hyaluronoglucosaminidase 1)
- HYAL2 (hyaluronidase 2)
- KIAA0319 (KIAA0319)
- KIAA0319L (KIAA0319 like)
- MARVELD2 (MARVEL domain containing 2)
- MLC1 (megalencephalic leukoencephalopathy with subcortical cysts 1)
- N4BP3 (NEDD4 binding protein 3)
- RAC1 (ras-related C3 botulinum toxin substrate 1 (rho family, small GTP binding protein Rac1))
- RUSC2 (RUN and SH3 domain containing 2)
- SNX18 (sorting nexin 18)
- SNX33 (sorting nexin 33)
- TMEM198 (transmembrane protein 198)
- USP6NL (USP6 N-terminal like)

Genes annotated directly: colocalizes with, IEA (5):
ITGB1, ATP7B, SPRED1, FES, EMP2
